Organism: Homo sapiens
Source: ChEA3 tissue library, muscle
Content: genes co-expressed with the factor in samples of this tissue

Co-expressed genes (300):
MED13, DYRK1A, NHLRC2, RALGAPA1, ELF2, BRD10, HIPK3, BRWD1, TOGARAM1, LNPEP, HECTD1, SNX13, CACUL1, RC3H1, N4BP2L2, UBN2, UBE3A, ATG2B, CEP350, PCM1, SPG11, WDR7, PTPN4, IKZF2, USP47,
UBR2, KLHL24, CEP85L, GPATCH2L, MYO9A, BLTP1, SP4, ROCK2, MED13L, CLASP2, RICTOR, ZNF780B, TNKS2, ELK4, HOOK3, CDKAL1, TDRD3, ZNF33A, PCMTD1, KANSL1L, PIAS2, ZFX, MLH3, MORC3, ZBTB44,
ZNF248, PHC3, VPS13A, REV1, VPS13C, ZNF510, RMND5A, TUT4, DMD, LIFR, HELZ, PYGO1, ASH1L, USP24, FBXL4, RORA, VPS13D, RIF1, RP11-213G2.3, PRKAA2, CLASP1, USF3, ZNF776, CRYBG3, PDE4D,
ZBTB20, ANKAR, KMT2C, PPP6R3, PEX13, PPM1A, SPPL2A, LRP6, DDI2, MRPS30, MAP3K2, ZNF782, AKAP9, SENP6, TCP11L2, HIPK1, RNF169, ZC3H12C, BICRAL, SOX6, BIRC6, HERC1, VPS8, ZNF407, HCFC2,
TTC21B, FBXW7, ZNF644, YTHDC2, VCPIP1, NAA25, GPBP1L1, ZNF507, MARCHF6, INO80D, FNIP1, NFIA, DOP1A, ZC3H6, NCOA2, MBNL1, ACOX1, KIF1B, PCNX1, DMXL1, JAK2, QKI, PCF11, ATF7IP, APPL1,
MTR, SCAF8, ARIH1, MKLN1, TTBK2, PPP1R9A, ATAD2B, ATP8A1, USP15, ICE1, PARD3, ABCA5, USP34, ATE1, DPP8, TAS2R30, ZNF573, VEZT, UBR5, PPM1L, CHD9, B3GALNT2, SOS2, ICE2, ARHGAP10,
KIAA0232, ANO6, TMEM14EP, GCFC2, ZNF606, LNPK, ZNF148, ARMC8, LCOR, RTTN, ZNF772, GIGYF2, ARFGEF1, ZNF652, FOXJ3, SNX27, NR1D2, LTN1, ATP8A2P2, SETD2, SPAG9, PHIP, ZNF398, AC013461.1, TRAPPC11,
UBR3, RBSN, BMPR1A, DICER1, NAA16, KANSL1, ZNF236, ADAM20, ERBIN, MDM4, ZFYVE9, MAP2K6, NR3C2, CEP192, MTPAP, NR2C2, AKAP6, STRN3, MAP3K4, MBNL2, RAB21, ZBED6, KPNA4, SAR1B, SSH2,
ZBTB37, RALGAPA2, ZNF91, BAZ2B, EPC1, TNKS, GREB1L, ANO5, SEPSECS, NRIP1, ARHGEF12, MSL2, FAM135A, BMP2KL, PEX1, CH17-472G23.4, RFX7, CTD-2540L5.9, UBR1, ZNF264, DYRK2, ZNF808, USP25, APC, KDM7A,
RAB11FIP1P1, RB1CC1, XRN1, LRIG2, KAT6A, PDE7A, SLMAP, FGD4, ATG14, AFF1, DENND4C, RP11-1023L17.1, DOCK4, AC003989.4, USP9X, SRMP2, OTUD4, SIX4, MDN1, ARK2N, GAPVD1, RNF19A, PCDHGB8P, DPH6, FEM1C,
BARD1, ZNF460, MKRN5P, VWA8, SETBP1, RPS6KA3, ESR1, CAPN7, PIKFYVE, ZYG11B, UNC13B, AC096949.1, EGF, LONP2, USO1, ARID1B, TPP2, SOCS6, MIGA1, TET2, CNOT6L, BRAF, JMY, DENND1B, USP54,
ZNF17, MGA, NEK10, ZNF594, ARHGAP5, ATXN1, FSD1L, PPP2R3A, TRAPPC8, SIM1, RP11-18B3.2, TLK2, RP11-274B21.1, ZNF577, EPS15, KCNRG, ZNF417, MAP4K3, NEB, ZNF680, KRIT1, PIK3R4, CPED1, PCCA, SMG1P5

Transcription factor: SMAD4 (SMAD family member 4)
